GO term: histone H3T3 kinase activity
Species: Schizosaccharomyces pombe
Database: Gene Ontology annotations
Description: Catalysis of the reaction: histone H3-threonine (position 3) + ATP = histone H3-phosphothreonine (position 3) + ADP. This reaction is the addition of a phosphate group to the threonine residue at position 3 of histone H3.
Identifier: GO:0072354
Synonyms: histone H3-T3 kinase activity; histone kinase activity (H3-T3 specific); histone threonine kinase activity (H3-T3 specific); histone-threonine kinase activity (H3-T3 specific)
Parent terms: is a protein serine/threonine kinase activity; is a histone H3 kinase activity
Aspect: molecular function
Evidence codes: IBA biological aspect of ancestor; IDA direct assay

Genes annotated directly (1):
- hrk1 (haspin-like kinase Hrk1): enables, IDA (has input hht1; part of mitotic sister chromatid biorientation) PMID:20929775; IDA (has input hht3; part of mitotic sister chromatid biorientation) PMID:20929775; IDA (has input hht2; part of mitotic sister chromatid biorientation) PMID:20929775; IBA
